mmu-miR-7094-1-5p
Mus musculus, DIANA-TarBase v9

Targets supported by HITS-CLIP (9):
Arpc3, Cnot9, Hspa4, Ppil1, Ptgs2, Tpp1, Vps37a, Zfc3h1, Zfyve26
